Relations of Homo sapiens DAXX in curated interaction databases, through Pathway Commons

DAXX interacts with ABCF1 (IntAct/BioGRID) [PMID 24981860]; ACVR2A (IntAct/BioGRID) [PMID 11483955]; ADNP (IntAct/BioGRID) [PMID 24981860, 26496610, 33961781]; AFF4 (BioGRID) [PMID 33961781]; AIRE (IntAct/BioGRID) [PMID 20185822]; AMOTL2 (IntAct/BioGRID) [PMID 32296183]; AP3B2 (IntAct/BioGRID) [PMID 24981860]; APBB2 (IntAct) [PMID 32814053]; APEX1 (BioGRID) [PMID 28986522]; AR (IntAct/BioGRID/HPRD) [PMID 15350595, 15572661, 27671201, 32694250]; ARHGAP22 (IntAct/BioGRID) [PMID 28514442, 33961781]; ASF1A (DIP) [PMID 23075851]; ASF1B (DIP) [PMID 23075851]; ATF7IP (BioGRID) [PMID 33961781]; ATM (BioGRID) [PMID 23405218]; ATRX (IntAct/BioGRID/HPRD) [PMID 12953102, 14990586, 15252119, 20147399, 22102817, 23135716 and 17 more]; AXIN1 (BioGRID) [PMID 17210684]; BAZ1B (IntAct/BioGRID) [PMID 26496610, 33961781]; BIRC8 (BioGRID) [PMID 33961781]; BRD2 (IntAct/BioGRID) [PMID 24981860]; BRD3 (BioGRID) [PMID 30554943]; BRMS1L (BioGRID) [PMID 33961781]; BTBD6 (IntAct/BioGRID) [PMID 21573799, 21988832]; BUB1B (BioGRID) [PMID 23239745]; CA12 (IntAct/BioGRID) [PMID 21900206].
DAXX interacts with CALCOCO2 (HPRD) [PMID 12033769]; CARD9 (IntAct/BioGRID) [PMID 25416956]; CARM1 (IntAct/BioGRID) [PMID 23455924]; CASQ2 (IntAct/BioGRID) [PMID 26186194, 28514442, 33961781]; CBS (BioGRID) [PMID 21988832]; CBX1 (IntAct/BioGRID) [PMID 26496610]; CBX2 (BioGRID) [PMID 32395866]; CBX3 (IntAct/BioGRID) [PMID 24981860, 34079125]; CBX5 (IntAct/BioGRID) [PMID 24981860, 26496610]; CBX6 (BioGRID) [PMID 33961781]; CCDC86 (BioGRID) [PMID 33961781]; CD6 (BioGRID) [PMID 33961781]; CDC20 (BioGRID) [PMID 23239745]; CDCA7L (IntAct/BioGRID) [PMID 25416956]; CDKN2A (IntAct/BioGRID) [PMID 18583933]; CEBPB (BioGRID) [PMID 19690170, 35196497]; CENPB (IntAct/BioGRID) [PMID 29273057, 36162510]; CENPC (IntAct/BioGRID/HPRD) [PMID 9645950]; CEP63 (IntAct/BioGRID) [PMID 32296183]; CEP70 (IntAct/BioGRID) [PMID 32296183]; CFAP418 (IntAct) [PMID 36233334]; CFLAR (BIND/DIP/BioGRID/HPRD) [PMID 14637155]; CHAF1A (DIP) [PMID 23075851]; CHAMP1 (BioGRID) [PMID 33961781]; CHD4 (BioGRID) [PMID 33961781].
DAXX interacts with CHD9 (BioGRID) [PMID 33961781]; CHMP3 (IntAct/BioGRID) [PMID 26496610, 33961781]; CHMP4A (BioGRID) [PMID 33961781]; CHMP4B (IntAct/BioGRID) [PMID 26496610]; CLK2 (BioGRID) [PMID 33961781]; CLK3 (BioGRID) [PMID 33961781]; CMSS1 (BioGRID) [PMID 33961781]; COIL (BioGRID) [PMID 25416818]; COP1 (BioGRID) [PMID 37689310]; CREB1 (BioGRID) [PMID 22185778]; CREBBP (BIND/IntAct/BioGRID/HPRD) [PMID 11799127, 16287980, 32545337]; CSNK2A1 (IntAct/BioGRID) [PMID 21474068, 32707033, 33961781, 35271311, 35871297]; CSNK2A2 (IntAct/BioGRID) [PMID 32707033, 35271311]; CSNK2B (BioGRID) [PMID 35271311, 35871297]; CTNNB1 (HPRD) [PMID 16569639]; CUL3 (BioGRID) [PMID 16524876]; CXXC1 (BioGRID) [PMID 33961781]; DAPK3 (IntAct/BioGRID/HPRD) [PMID 12917339]; DBF4 (BioGRID) [PMID 12968034]; DEK (IntAct/BioGRID) [PMID 12140263, 32545337]; DISC1 (IntAct) [PMID 31413325]; DKC1 (BioGRID) [PMID 25416818]; DMAP1 (IntAct/BioGRID/HPRD) [PMID 14978102, 15033475, 32296183, 35831314]; DMWD (IntAct) [PMID 32814053]; DNMT1 (BioGRID/HPRD) [PMID 10444590, 14978102, 23038753, 23548901, 32545337].
DAXX interacts with DNMT3A (BioGRID) [PMID 23548901]; DOT1L (BioGRID) [PMID 33961781]; DPY30 (IntAct/BioGRID) [PMID 24981860]; EIF3K (BioGRID) [PMID 35831314]; EP300 (BioGRID) [PMID 33742100]; ESR1 (IntAct/BioGRID) [PMID 31527615]; ESRRG (HPRD) [PMID 15604093]; ETS1 (BIND/IntAct/BioGRID/HPRD) [PMID 10698492, 15247905, 16861237]; ETV6 (BioGRID) [PMID 11799127]; FADD (IntAct/BioGRID) [PMID 9215629, 11483955, 17360386]; FAM9B (IntAct/BioGRID) [PMID 25416956, 31515488]; FANCA (BioGRID) [PMID 14499622]; FAS (IntAct/DIP/BioGRID/HPRD) [PMID 9215629, 9990010, 11003656, 11193028, 11495919, 11773067 and 3 more]; FASLG (HPRD) [PMID 9215629]; FAXC (BioGRID) [PMID 33961781]; FGF8 (IntAct/BioGRID) [PMID 28514442]; FOXP1 (BioGRID) [PMID 11799127]; FTH1 (IntAct/BioGRID) [PMID 21573799, 21988832]; FZR1 (BioGRID) [PMID 23239745]; GAR1 (BioGRID) [PMID 25416818]; GAS8 (IntAct/BioGRID) [PMID 32296183]; GBA1 (BioGRID) [PMID 34644545]; GID8 (IntAct/BioGRID) [PMID 24981860]; GLE1 (IntAct) [PMID 32814053]; GMCL1 (IntAct) [PMID 32296183].
DAXX interacts with GOLGA2 (IntAct/BioGRID) [PMID 25416956, 27107012, 32296183]; GOLGA6L9 (IntAct/BioGRID) [PMID 32296183]; GPATCH4 (BioGRID) [PMID 33961781]; GPC1 (BioGRID) [PMID 33961781]; GPC3 (BioGRID) [PMID 33961781]; GRIPAP1 (IntAct/BioGRID) [PMID 32296183]; GRK5 (BioGRID) [PMID 22952844]; H1-1 (BioGRID) [PMID 33961781]; H1-2 (BioGRID) [PMID 25416818]; H1-5 (BioGRID) [PMID 33961781]; H2AC4 (BioGRID) [PMID 27248496]; H2AC8 (BioGRID) [PMID 27248496]; H2BC11 (IntAct/BioGRID) [PMID 24981860]; H2BC13 (BioGRID) [PMID 25416818]; H2BC21 (BioGRID) [PMID 25416818]; H2BC3 (IntAct/BioGRID) [PMID 26496610, 27248496]; H3-3A (IntAct/DIP/BioGRID) [PMID 20211137, 20504901, 20651253, 21047901, 23075851, 23142979 and 13 more]; H3-3B (IntAct/DIP/BioGRID) [PMID 20211137, 20504901, 20651253, 21047901, 23075851, 23142979 and 13 more]; H3-4 (BioGRID) [PMID 25416818, 28497778, 29084956]; H3-5 (IntAct/BioGRID) [PMID 32296183]; H3C1 (IntAct/DIP/BioGRID) [PMID 23142979, 25275136, 28514442, 33961781]; H3C10 (IntAct/DIP/BioGRID) [PMID 23142979, 25275136, 28514442, 33961781]; H3C11 (IntAct/DIP/BioGRID) [PMID 23142979, 25275136, 28514442, 33961781]; H3C12 (IntAct/DIP/BioGRID) [PMID 23142979, 25275136, 28514442, 33961781]; H3C13 (IntAct/DIP/BioGRID) [PMID 23075851, 25416818].
DAXX interacts with H3C14 (IntAct/DIP/BioGRID) [PMID 23075851, 25416818]; H3C15 (IntAct/DIP/BioGRID) [PMID 23075851, 25416818]; H3C2 (IntAct/DIP/BioGRID) [PMID 23142979, 25275136, 28514442, 33961781]; H3C3 (IntAct/DIP/BioGRID) [PMID 23142979, 25275136, 28514442, 33961781]; H3C4 (IntAct/DIP/BioGRID) [PMID 23142979, 25275136, 28514442, 33961781]; H3C6 (IntAct/DIP/BioGRID) [PMID 23142979, 25275136, 28514442, 33961781]; H3C7 (IntAct/DIP/BioGRID) [PMID 23142979, 25275136, 28514442, 33961781]; H3C8 (IntAct/DIP/BioGRID) [PMID 23142979, 25275136, 28514442, 33961781]; H4C1 (IntAct/DIP/BioGRID) [PMID 12140263, 19862764, 21724829, 23075851, 23142979, 24981860 and 6 more]; H4C11 (IntAct/DIP/BioGRID) [PMID 12140263, 19862764, 21724829, 23075851, 23142979, 24981860 and 6 more]; H4C12 (IntAct/DIP/BioGRID) [PMID 12140263, 19862764, 21724829, 23075851, 23142979, 24981860 and 6 more]; H4C13 (IntAct/DIP/BioGRID) [PMID 12140263, 19862764, 21724829, 23075851, 23142979, 24981860 and 6 more]; H4C14 (IntAct/DIP/BioGRID) [PMID 12140263, 19862764, 21724829, 23075851, 23142979, 24981860 and 6 more]; H4C15 (IntAct/DIP/BioGRID) [PMID 12140263, 19862764, 21724829, 23075851, 23142979, 24981860 and 6 more]; H4C16 (IntAct/DIP/BioGRID) [PMID 12140263, 19862764, 21724829, 23075851, 23142979, 24981860 and 6 more]; H4C2 (IntAct/DIP/BioGRID) [PMID 12140263, 19862764, 21724829, 23075851, 23142979, 24981860 and 6 more]; H4C3 (IntAct/DIP/BioGRID) [PMID 12140263, 19862764, 21724829, 23075851, 23142979, 24981860 and 6 more]; H4C4 (IntAct/DIP/BioGRID) [PMID 12140263, 19862764, 21724829, 23075851, 23142979, 24981860 and 6 more]; H4C5 (IntAct/DIP/BioGRID) [PMID 12140263, 19862764, 21724829, 23075851, 23142979, 24981860 and 6 more]; H4C6 (IntAct/DIP/BioGRID) [PMID 12140263, 19862764, 21724829, 23075851, 23142979, 24981860 and 6 more]; H4C8 (IntAct/DIP/BioGRID) [PMID 12140263, 19862764, 21724829, 23075851, 23142979, 24981860 and 6 more]; H4C9 (IntAct/DIP/BioGRID) [PMID 12140263, 19862764, 21724829, 23075851, 23142979, 24981860 and 6 more]; HABP4 (BioGRID/HPRD) [PMID 16455055]; HADHB (BioGRID) [PMID 35831314]; HAT1 (IntAct/BioGRID) [PMID 24981860].
DAXX interacts with HBA1 (BioGRID) [PMID 21988832]; HBA2 (BioGRID) [PMID 21988832]; HDAC1 (BIND/IntAct/BioGRID/HPRD) [PMID 10669754, 12529400, 24550390, 29084956, 32545337]; HDAC2 (BIND/IntAct/BioGRID/HPRD) [PMID 10669754, 12140263]; HDAC3 (BioGRID/HPRD) [PMID 10669754]; HDGFL2 (IntAct/BioGRID) [PMID 24981860]; HIPK1 (IntAct/BioGRID/HPRD) [PMID 12529400]; HIPK2 (BioGRID/HPRD) [PMID 14678985, 19465479, 23536002]; HIPK3 (HPRD) [PMID 11034606]; HP1BP3 (BioGRID) [PMID 33961781]; HSF1 (BioGRID/HPRD) [PMID 15016915, 20620219]; HSF4 (BioGRID) [PMID 20620219]; HSPB1 (IntAct/BioGRID/HPRD) [PMID 11003656, 11193028, 15911090, 25241761, 31615977]; HSPB2 (BioGRID) [PMID 11003656]; HTT (IntAct) [PMID 32814053]; HULC (BioGRID) [PMID 32572027]; IMP4 (BioGRID) [PMID 33961781]; JUN (BioGRID) [PMID 25019989]; KAT7 (IntAct/BioGRID) [PMID 26496610]; KCTD4 (IntAct/BioGRID) [PMID 32296183]; KLHL8 (IntAct) [PMID 32296183]; KPNA4 (BioGRID) [PMID 17661348]; KRI1 (BioGRID) [PMID 33961781]; KRR1 (BioGRID) [PMID 33961781]; LARP7 (BioGRID) [PMID 33961781].
DAXX interacts with LIN28B (BioGRID) [PMID 33961781]; MACF1 (IntAct/BioGRID) [PMID 26496610]; MAD2L1 (BioGRID) [PMID 23239745]; MAGEB2 (BioGRID) [PMID 33961781]; MAP1LC3B (BioGRID) [PMID 31006538]; MAP3K5 (IntAct/BioGRID/HPRD) [PMID 9743501, 11003656, 11495919, 15258908, 15983381, 19789334 and 2 more]; MAX (BIND/BioGRID) [PMID 12808131, 35831314]; MCRS1 (BIND/IntAct/BioGRID/HPRD) [PMID 11948183, 22609355, 32296183]; MDM2 (IntAct/DIP/BioGRID/HPRD) [PMID 15364927, 16845383, 18566590, 18583933, 20195357, 21134643 and 3 more]; MDM4 (IntAct) [PMID 18566590]; MEN1 (BioGRID) [PMID 27872097]; MIPOL1 (IntAct/BioGRID) [PMID 32296183]; MKI67 (IntAct/BioGRID) [PMID 26496610]; MKRN1 (IntAct/BioGRID) [PMID 32296183]; MLLT10 (BioGRID) [PMID 33961781]; MLLT3 (BioGRID) [PMID 33961781]; MLLT6 (BioGRID) [PMID 33961781]; MORC3 (BioGRID) [PMID 34650047]; MPHOSPH8 (BioGRID) [PMID 33961781]; MRE11 (IntAct) [PMID 24651726]; MSANTD4 (IntAct/BioGRID) [PMID 32296183]; MX1 (BioGRID/HPRD) [PMID 11716541, 25447205]; MYC (BIND/BioGRID) [PMID 12808131, 35013218, 36424410]; MYCBP (IntAct/BioGRID) [PMID 24981860]; MYCN (BioGRID) [PMID 35013218].
DAXX interacts with MYH11 (IntAct/BioGRID) [PMID 20936779]; NAF1 (BioGRID) [PMID 25416818]; NBN (IntAct) [PMID 24651726]; NCBP3 (IntAct) [PMID 26382858]; NCF2 (BIND) [PMID 10669754]; NCL (BioGRID) [PMID 26344197]; NECAB2 (IntAct/BioGRID) [PMID 25416956, 32296183]; NEIL1 (BioGRID) [PMID 33961781]; NHP2 (BioGRID) [PMID 25416818]; NOC4L (BioGRID) [PMID 33961781]; NOL12 (BioGRID) [PMID 33961781]; NOL3 (BioGRID) [PMID 27488634]; NOLC1 (BioGRID) [PMID 25416818]; NOP14 (BioGRID) [PMID 33961781]; NR3C1 (BioGRID) [PMID 12595526, 14978255, 17081986]; NR3C2 (BioGRID) [PMID 14978255]; NSA2 (BioGRID) [PMID 33961781]; NSD3 (IntAct/BioGRID) [PMID 23455924]; NUSAP1 (BioGRID) [PMID 33961781]; OBSL1 (BioGRID) [PMID 31343991]; PARK7 (IntAct/BioGRID/HPRD) [PMID 15983381, 32814053]; PARP1 (IntAct/BioGRID) [PMID 26496610]; PAX3 (BioGRID/HPRD) [PMID 10393185, 11244500]; PAX5 (BIND/IntAct/BioGRID/HPRD) [PMID 11799127]; PBXIP1 (IntAct/BioGRID) [PMID 25416956].
DAXX interacts with PDCD4 (BioGRID) [PMID 23536002]; PEX26 (IntAct) [PMID 32814053]; PHF14 (IntAct/BioGRID) [PMID 26496610]; PHF6 (BioGRID) [PMID 33961781]; PIAS1 (BioGRID) [PMID 32545337]; PIBF1 (BioGRID) [PMID 32296183]; PIN1 (BioGRID) [PMID 17938171]; PLAGL1 (BioGRID) [PMID 20097304]; PML (IntAct/BioGRID/HPRD) [PMID 10525530, 10545115, 10669754, 10684855, 11244500, 12150977 and 16 more]; PNMA1 (IntAct/BioGRID) [PMID 27107012, 32296183]; PNN (BioGRID) [PMID 33961781]; POGZ (BioGRID) [PMID 33961781]; PPAN (BioGRID) [PMID 33961781]; PPHLN1 (BioGRID) [PMID 33961781]; PPIA (BioGRID) [PMID 32545337]; PRDM10 (BioGRID) [PMID 33961781]; PRMT1 (IntAct/BioGRID) [PMID 16879614, 23455924]; PRR3 (BioGRID) [PMID 33961781]; PTEN (IntAct/BioGRID) [PMID 28497778, 34591642]; PYHIN1 (IntAct/BioGRID) [PMID 25665578]; RABL6 (BioGRID) [PMID 33961781]; RAD50 (IntAct) [PMID 24651726]; RAI1 (IntAct/BioGRID) [PMID 26496610]; RANBP2 (BioGRID) [PMID 32545337]; RASSF1 (IntAct/DIP/BioGRID/HPRD) [PMID 16810318, 18566590, 21134643, 21643015, 23038753, 28875283].
DAXX interacts with RASSF3 (IntAct/BioGRID) [PMID 32296183]; RBBP7 (IntAct/BioGRID) [PMID 24981860]; RBM28 (BioGRID) [PMID 33961781]; RELA (IntAct/BioGRID) [PMID 17362989, 25019989, 28320502]; RELB (BioGRID) [PMID 16982744, 23548901]; RFC1 (IntAct/BioGRID) [PMID 26496610]; RFC2 (IntAct/BioGRID) [PMID 26496610]; RFC3 (IntAct/BioGRID) [PMID 26496610]; RIGI (BioGRID) [PMID 32513696]; RIPK1 (IntAct) [PMID 23260419]; RIPK3 (BioGRID) [PMID 23260419]; RNF4 (IntAct/BioGRID) [PMID 29695423, 32296183]; RNPS1 (BioGRID) [PMID 33961781]; RPL13 (IntAct/BioGRID) [PMID 21900206]; RPL19 (BioGRID) [PMID 33961781]; RPL23 (IntAct/BioGRID) [PMID 26496610]; RPL23A (BioGRID) [PMID 33961781]; RPL26L1 (BioGRID) [PMID 33961781]; RPS16 (BioGRID) [PMID 33961781]; RPS19 (BioGRID) [PMID 33961781]; RPS3 (BioGRID) [PMID 33961781]; RPS4Y2 (BioGRID) [PMID 33961781]; RPS6 (BioGRID) [PMID 33961781]; RSL1D1 (IntAct/BioGRID) [PMID 30021884, 33961781]; SAE1 (BioGRID) [PMID 32545337].
DAXX interacts with SAP130 (BioGRID) [PMID 33961781]; SDC1 (BioGRID) [PMID 33961781]; SDC4 (BioGRID) [PMID 33961781]; SENP2 (BioGRID) [PMID 17081986]; SENP3 (IntAct/BioGRID) [PMID 26496610]; SENP7 (BioGRID) [PMID 33961781]; SERBP1 (BioGRID/HPRD) [PMID 16679534]; SERTAD3 (IntAct) [PMID 32296183]; SETD1A (BioGRID) [PMID 33961781]; SETD1B (BioGRID) [PMID 33961781]; SETDB1 (BioGRID) [PMID 29084956, 33961781]; SETDB2 (BioGRID) [PMID 33961781]; SF3B2 (BioGRID) [PMID 33961781]; SIN3A (BioGRID) [PMID 33961781]; SIN3B (BioGRID) [PMID 33961781]; SIRT6 (BioGRID) [PMID 34244565]; SLC2A4 (IntAct/BioGRID/HPRD) [PMID 11842083]; SLC9A1 (BioGRID) [PMID 18003619]; SLX4 (BioGRID) [PMID 37071664]; SMAD4 (BioGRID) [PMID 15637079]; SMARCA5 (IntAct/BioGRID) [PMID 26496610]; SNAI2 (BioGRID) [PMID 28004751]; SNW1 (BioGRID/HPRD) [PMID 15878163]; SNX27 (IntAct) [PMID 37219487]; SPECC1 (BioGRID) [PMID 22170762].
DAXX interacts with SPEN (IntAct/BioGRID) [PMID 24981860, 33961781]; SPIN2B (IntAct/BioGRID) [PMID 26186194, 28514442, 33961781]; SPIN3 (IntAct/BioGRID) [PMID 24981860]; SPN (BioGRID/HPRD) [PMID 11773067]; SPOP (IntAct/BioGRID) [PMID 15240113, 16524876, 21573799, 21988832, 28805822, 30244836 and 1 more]; SPRED1 (IntAct) [PMID 32814053]; SQSTM1 (BioGRID) [PMID 31434890]; SRRM2 (BioGRID) [PMID 33961781]; SRSF12 (BioGRID) [PMID 33961781]; SRSF6 (BioGRID) [PMID 33961781]; SSRP1 (BioGRID) [PMID 35271311]; SSX2IP (IntAct/BioGRID) [PMID 25416956]; STAT3 (IntAct/BioGRID/HPRD) [PMID 16331268]; STAU1 (BioGRID) [PMID 36232890]; STK4 (BioGRID) [PMID 21572393]; STUB1 (BioGRID) [PMID 19465479]; SUDS3 (BioGRID) [PMID 33961781]; SUMO1 (BIND/IntAct/BioGRID/HPRD) [PMID 11112409, 11948183, 12150977, 16475184, 17081986, 20927612 and 8 more]; SUMO2 (BioGRID) [PMID 16475184, 17081986, 19394292, 21383010, 22578841, 28851805 and 1 more]; SUMO3 (BioGRID) [PMID 21474068]; SUPT16H (IntAct/BioGRID) [PMID 26496610]; SUV39H1 (IntAct/BioGRID) [PMID 26340527, 26496610]; SYT16 (IntAct) [PMID 37219487]; TAF1 (BIND) [PMID 12808131]; TASOR (BioGRID) [PMID 33961781].
DAXX interacts with TASOR2 (BioGRID) [PMID 33961781]; TAX1BP1 (IntAct/BioGRID) [PMID 32296183]; TCF3 (BioGRID) [PMID 19308989]; TCF4 (BioGRID) [PMID 20211142]; TCF7L2 (IntAct/BioGRID/HPRD) [PMID 16569639, 19563778]; TERT (BioGRID) [PMID 25416818]; TFIP11 (IntAct/BioGRID) [PMID 32296183]; TGFB1 (IntAct/BioGRID/HPRD) [PMID 11483955, 25241761]; TGFBR2 (IntAct/BioGRID/HPRD) [PMID 11483955]; TNFRSF1A (BioGRID) [PMID 9215629]; TNIP2 (BioGRID) [PMID 27609421]; TNPO1 (BioGRID) [PMID 32545337]; TNPO3 (BioGRID) [PMID 32545337]; TNRC18 (BioGRID) [PMID 33961781]; TONSL (IntAct/BioGRID) [PMID 24981860, 33961781]; TOP2A (IntAct/BioGRID) [PMID 26496610]; TOP2B (IntAct/BioGRID) [PMID 26496610]; TP53 (IntAct/DIP/BioGRID/HPRD) [PMID 12482984, 12954772, 14557665, 15339933, 15364927, 16845383 and 7 more]; TP63 (BioGRID/HPRD) [PMID 12954772, 15339933]; TP73 (BioGRID/HPRD) [PMID 12954772, 15339933]; TRAF3 (BioGRID) [PMID 21988832]; TRIM21 (BioGRID) [PMID 20697732]; TRIM27 (BioGRID) [PMID 16475184]; TRIM28 (BioGRID) [PMID 29084956]; TRIM34 (BioGRID) [PMID 32545337].
DAXX interacts with TRIM5 (BioGRID) [PMID 32545337]; TRIM54 (IntAct/BioGRID) [PMID 31391242]; TRIM67 (BioGRID) [PMID 36215168]; TSG101 (IntAct/BioGRID/HPRD) [PMID 15033475]; TSPYL5 (IntAct/BioGRID) [PMID 24981860]; UBA2 (BioGRID) [PMID 32545337]; UBC (IntAct/BioGRID) [PMID 16810318, 20936779]; UBE2I (BIND/IntAct/BioGRID/HPRD) [PMID 11112409, 15087395, 17081986, 18691969, 21474068, 23395904]; UBE2O (BioGRID) [PMID 34921745]; UBE2S (BioGRID) [PMID 33961781]; UBTF (IntAct/BioGRID) [PMID 26496610]; UHRF1 (BioGRID) [PMID 33961781]; USH1G (IntAct/BioGRID) [PMID 32296183]; USP7 (IntAct/BioGRID/HPRD) [PMID 16845383, 18566590, 23348568, 23536002, 24981860, 32545337 and 3 more]; UTP23 (BioGRID) [PMID 33961781]; WDFY3 (IntAct/BioGRID) [PMID 26496610]; WEE2-AS1 (BioGRID) [PMID 36168628]; XPO1 (BioGRID) [PMID 26673895]; XPO7 (IntAct/BioGRID) [PMID 26496610]; YBX2 (BioGRID) [PMID 33961781]; ZBTB11 (BioGRID) [PMID 33961781]; ZBTB2 (IntAct/BioGRID) [PMID 32296183]; ZBTB26 (IntAct/BioGRID) [PMID 32296183]; ZC3H18 (BioGRID) [PMID 33961781]; ZC3HAV1 (BioGRID) [PMID 33961781].
DAXX interacts with ZCCHC10 (BioGRID) [PMID 33961781]; ZCCHC9 (BioGRID) [PMID 33961781]; ZCRB1 (BioGRID) [PMID 33961781]; ZDHHC17 (IntAct/BioGRID) [PMID 24705354]; ZFAT (IntAct/BioGRID) [PMID 36162510]; ZMYM2 (BioGRID) [PMID 32891193]; ZNF280C (BioGRID) [PMID 33961781]; ZNF346 (BioGRID) [PMID 33961781]; ZNF521 (BioGRID) [PMID 11799127]; ZNF777 (BioGRID) [PMID 33961781]; ZRANB1 (BioGRID) [PMID 35944360].
DAXX is in a complex with ATRX (CORUM) [PMID 12953102, 14990586]; AXIN1 (CORUM) [PMID 17210684]; CUL3 (CORUM) [PMID 16524876]; DMAP1 (CORUM) [PMID 14978102]; DNMT1 (CORUM) [PMID 14978102]; HIPK2 (CORUM) [PMID 17210684]; MDM2 (CORUM) [PMID 16845383]; SPOP (CORUM) [PMID 16524876]; TP53 (CORUM) [PMID 17210684]; USP7 (CORUM) [PMID 16845383].